Organism: Homo sapiens
Source: Harmonizome dataset Pathway Commons Protein-Protein Interactions
Set type: interacting protein
Association: protein-protein associations from low-throughput or high-throughput protein-protein interaction data
Measurement: association by data aggregation

Genes (151):
ABLIM1, AGAP3, AKT1, AMPD2, APP, ARAF, ARHGEF2, BAD, BAIAP2, BLTP3B, BRAF, BRSK1, CALM1, CAMK1, CAMK1D, CAMK4, CBL, CCDC6, CDC25C, CDC42EP1, CDK16, CDK17, CDK18, CEP170, CEP170B,
CLASP1, CLASP2, CRTC2, CRTC3, CYFIP2, CYLD, DDX6, DENND1A, DENND4A, DENND4C, DMTN, DOCK11, EDC3, EIF4E2, EPB41L3, EXO1, FOXO3, GAPVD1, GARRE1, GCH1, GIGYF1, GIGYF2, GRIP1, HDAC4, HDAC5,
HDAC7, HGS, HSP90AA1, HSP90AB1, IRS2, IRS4, KIAA0930, KIAA1671, KIF1B, KIF1C, KLC2, KLC4, KSR1, LARP1, LIMA1, LMO7, LUZP1, MAP2K1, MAP2K2, MAP3K2, MARK1, MARK2, MARK3, MAST2, MTMR12,
MTREX, NADK, NAV1, NCKAP1, NCKIPSD, NELFA, NELFB, NF1, PAK4, PARP8, PFKFB2, PHLDB2, PI4KB, PIK3C2A, PKP2, PLEKHA5, PLEKHA7, PPFIA1, PPFIBP1, PPM1H, PPP2R5D, PRKAA1, PRKACA, PTPN13, PTPN14,
PUM1, R3HDM1, R3HDM2, RAB11FIP1, RAB11FIP2, RAF1, RALGPS2, RAPGEF6, RASAL2, REEP4, RICTOR, RTKN, SACK1B, SAMD4A, SAMD4B, SGK1, SH3PXD2A, SH3RF1, SH3RF3, SHKBP1, SHROOM3, SIPA1L3, SORBS1, SORBS2, SRGAP2,
STAM, STK3, TANC2, TBC1D1, TBC1D22A, TBC1D22B, TBC1D4, TBC1D5, TP53BP2, TPD52L1, TRIM32, TSC2, TTC28, USP54, USP8, VIPAS39, VPS33B, WNK1, YWHAB, YWHAE, YWHAG, YWHAH, YWHAQ, YWHAZ, ZCCHC8,
ZFP36L2

Gene list: CAMKK1
calcium/calmodulin-dependent protein kinase kinase 1, alpha. The product of this gene belongs to the Serine/Threonine protein kinase family, and to the Ca(2+)/calmodulin-dependent protein kinase subfamily. This protein plays a role in the calcium/calmodulin-dependent (CaM) kinase cascade. Three transcript variants encoding two distinct isoforms have been identified for this gene. [provided by RefSeq, Jul 2008] (NCBI Entrez Gene Database, 84254)
Link: http://www.ncbi.nlm.nih.gov/gene/84254
